GO term: protein import into the intermembrane space via the disulfide relay system
Species: Mus musculus
Database: Gene Ontology annotations
Description: The import of small cysteine-containing proteins from the cytosol across the outer mitochondrial membrane via the TOM complex driven by oxidative folding.
Identifier: GO:0160203
Synonyms: MIA pathway; mitochondrial disulfide relay system; mitochondrial intermembrane space assembly pathway
Parent terms: is a protein import into mitochondrial intermembrane space
Aspect: biological process
Evidence codes: IBA biological aspect of ancestor; IEA electronic annotation; ISO sequence orthology; ISS sequence or structural similarity

Genes annotated directly (3):
- Gfer (growth factor, augmenter of liver regeneration): involved in, IEA; ISO
- Aifm1 (apoptosis-inducing factor, mitochondrion-associated 1): involved in, IBA; ISO
- Chchd4 (coiled-coil-helix-coiled-coil-helix domain containing 4): involved in, ISS; ISO
